Organism: Homo sapiens
Source: miEAA, GO Annotations indirect mature (part 2 of 2)

microRNAs, continued:
hsa-miR-4749-5p, hsa-miR-4753-3p, hsa-miR-4753-5p, hsa-miR-4755-3p, hsa-miR-4755-5p, hsa-miR-4756-3p, hsa-miR-4756-5p, hsa-miR-4757-5p, hsa-miR-4758-3p, hsa-miR-4758-5p, hsa-miR-4760-3p, hsa-miR-4761-3p, hsa-miR-4761-5p, hsa-miR-4762-3p, hsa-miR-4762-5p, hsa-miR-4763-3p, hsa-miR-4763-5p, hsa-miR-4766-3p, hsa-miR-4766-5p, hsa-miR-4767, hsa-miR-4768-3p, hsa-miR-4768-5p, hsa-miR-4769-5p, hsa-miR-4770, hsa-miR-4771,
hsa-miR-4772-3p, hsa-miR-4772-5p, hsa-miR-4773, hsa-miR-4774-3p, hsa-miR-4775, hsa-miR-4776-3p, hsa-miR-4776-5p, hsa-miR-4777-5p, hsa-miR-4778-3p, hsa-miR-4778-5p, hsa-miR-4779, hsa-miR-4781-3p, hsa-miR-4782-5p, hsa-miR-4784, hsa-miR-4786-5p, hsa-miR-4787-5p, hsa-miR-4789-3p, hsa-miR-4789-5p, hsa-miR-4790-3p, hsa-miR-4791, hsa-miR-4793-3p, hsa-miR-4793-5p, hsa-miR-4794, hsa-miR-4795-3p, hsa-miR-4795-5p,
hsa-miR-4796-3p, hsa-miR-4796-5p, hsa-miR-4797-5p, hsa-miR-4798-3p, hsa-miR-4799-3p, hsa-miR-4799-5p, hsa-miR-4801, hsa-miR-4802-3p, hsa-miR-4802-5p, hsa-miR-483-3p, hsa-miR-483-5p, hsa-miR-484, hsa-miR-485-3p, hsa-miR-485-5p, hsa-miR-486-3p, hsa-miR-486-5p, hsa-miR-488-3p, hsa-miR-488-5p, hsa-miR-489-3p, hsa-miR-489-5p, hsa-miR-490-3p, hsa-miR-491-3p, hsa-miR-491-5p, hsa-miR-493-3p, hsa-miR-494-3p,
hsa-miR-494-5p, hsa-miR-495-3p, hsa-miR-496, hsa-miR-497-5p, hsa-miR-498-5p, hsa-miR-4999-3p, hsa-miR-499a-3p, hsa-miR-499a-5p, hsa-miR-499b-3p, hsa-miR-499b-5p, hsa-miR-5000-5p, hsa-miR-5001-5p, hsa-miR-5002-5p, hsa-miR-5003-3p, hsa-miR-5006-3p, hsa-miR-5006-5p, hsa-miR-5007-3p, hsa-miR-5008-5p, hsa-miR-5009-3p, hsa-miR-500a-3p, hsa-miR-500a-5p, hsa-miR-500b-5p, hsa-miR-501-3p, hsa-miR-501-5p, hsa-miR-5010-3p,
hsa-miR-5010-5p, hsa-miR-5011-3p, hsa-miR-5011-5p, hsa-miR-502-5p, hsa-miR-503-5p, hsa-miR-504-3p, hsa-miR-504-5p, hsa-miR-5047, hsa-miR-505-3p, hsa-miR-505-5p, hsa-miR-506-5p, hsa-miR-507, hsa-miR-508-5p, hsa-miR-5087, hsa-miR-5088-3p, hsa-miR-5088-5p, hsa-miR-5089-3p, hsa-miR-5089-5p, hsa-miR-509-3-5p, hsa-miR-509-5p, hsa-miR-5093, hsa-miR-510-3p, hsa-miR-5100, hsa-miR-511-3p, hsa-miR-511-5p,
hsa-miR-512-3p, hsa-miR-512-5p, hsa-miR-513a-3p, hsa-miR-513a-5p, hsa-miR-513b-3p, hsa-miR-513b-5p, hsa-miR-513c-3p, hsa-miR-513c-5p, hsa-miR-514a-3p, hsa-miR-514b-3p, hsa-miR-514b-5p, hsa-miR-515-5p, hsa-miR-516a-3p, hsa-miR-516b-3p, hsa-miR-517-5p, hsa-miR-517a-3p, hsa-miR-517c-3p, hsa-miR-5186, hsa-miR-5187-3p, hsa-miR-5189-3p, hsa-miR-5189-5p, hsa-miR-518a-3p, hsa-miR-518a-5p, hsa-miR-518b, hsa-miR-518c-3p,
hsa-miR-518c-5p, hsa-miR-518d-3p, hsa-miR-518d-5p, hsa-miR-518e-5p, hsa-miR-518f-3p, hsa-miR-518f-5p, hsa-miR-5190, hsa-miR-5192, hsa-miR-5193, hsa-miR-5194, hsa-miR-5195-3p, hsa-miR-5195-5p, hsa-miR-5196-3p, hsa-miR-5196-5p, hsa-miR-5197-3p, hsa-miR-5197-5p, hsa-miR-519a-3p, hsa-miR-519a-5p, hsa-miR-519b-3p, hsa-miR-519b-5p, hsa-miR-519c-3p, hsa-miR-519c-5p, hsa-miR-519d-3p, hsa-miR-519d-5p, hsa-miR-519e-5p,
hsa-miR-520a-3p, hsa-miR-520b-3p, hsa-miR-520c-3p, hsa-miR-520c-5p, hsa-miR-520d-3p, hsa-miR-520d-5p, hsa-miR-520e-3p, hsa-miR-520f-3p, hsa-miR-520f-5p, hsa-miR-520g-3p, hsa-miR-520g-5p, hsa-miR-520h, hsa-miR-522-3p, hsa-miR-522-5p, hsa-miR-523-5p, hsa-miR-524-5p, hsa-miR-526a-5p, hsa-miR-526b-3p, hsa-miR-526b-5p, hsa-miR-527, hsa-miR-532-3p, hsa-miR-532-5p, hsa-miR-539-3p, hsa-miR-539-5p, hsa-miR-541-3p,
hsa-miR-541-5p, hsa-miR-542-3p, hsa-miR-542-5p, hsa-miR-543, hsa-miR-544a, hsa-miR-544b, hsa-miR-545-3p, hsa-miR-545-5p, hsa-miR-548a-3p, hsa-miR-548a-5p, hsa-miR-548aa, hsa-miR-548ab, hsa-miR-548ac, hsa-miR-548ad-5p, hsa-miR-548ae-3p, hsa-miR-548ae-5p, hsa-miR-548ag, hsa-miR-548ah-3p, hsa-miR-548ah-5p, hsa-miR-548ai, hsa-miR-548aj-3p, hsa-miR-548aj-5p, hsa-miR-548ak, hsa-miR-548am-3p, hsa-miR-548am-5p,
hsa-miR-548an, hsa-miR-548ap-3p, hsa-miR-548ap-5p, hsa-miR-548aq-3p, hsa-miR-548aq-5p, hsa-miR-548ar-3p, hsa-miR-548ar-5p, hsa-miR-548as-3p, hsa-miR-548as-5p, hsa-miR-548at-3p, hsa-miR-548at-5p, hsa-miR-548au-3p, hsa-miR-548au-5p, hsa-miR-548av-3p, hsa-miR-548av-5p, hsa-miR-548aw, hsa-miR-548ay-3p, hsa-miR-548ay-5p, hsa-miR-548az-3p, hsa-miR-548az-5p, hsa-miR-548b-5p, hsa-miR-548ba, hsa-miR-548bb-3p, hsa-miR-548bb-5p, hsa-miR-548c-3p,
hsa-miR-548c-5p, hsa-miR-548d-3p, hsa-miR-548d-5p, hsa-miR-548e-3p, hsa-miR-548e-5p, hsa-miR-548f-3p, hsa-miR-548f-5p, hsa-miR-548g-3p, hsa-miR-548g-5p, hsa-miR-548h-3p, hsa-miR-548h-5p, hsa-miR-548i, hsa-miR-548j-3p, hsa-miR-548j-5p, hsa-miR-548k, hsa-miR-548l, hsa-miR-548m, hsa-miR-548n, hsa-miR-548o-3p, hsa-miR-548o-5p, hsa-miR-548q, hsa-miR-548s, hsa-miR-548t-3p, hsa-miR-548t-5p, hsa-miR-548u,
hsa-miR-548v, hsa-miR-548w, hsa-miR-548x-3p, hsa-miR-548x-5p, hsa-miR-548y, hsa-miR-548z, hsa-miR-550a-3p, hsa-miR-550b-2-5p, hsa-miR-551a, hsa-miR-551b-3p, hsa-miR-551b-5p, hsa-miR-552-3p, hsa-miR-552-5p, hsa-miR-553, hsa-miR-555, hsa-miR-556-5p, hsa-miR-557, hsa-miR-5579-5p, hsa-miR-5580-3p, hsa-miR-5581-3p, hsa-miR-5581-5p, hsa-miR-5582-5p, hsa-miR-5583-3p, hsa-miR-5583-5p, hsa-miR-5584-5p,
hsa-miR-5585-5p, hsa-miR-5586-3p, hsa-miR-5586-5p, hsa-miR-5587-5p, hsa-miR-5588-3p, hsa-miR-5588-5p, hsa-miR-5589-5p, hsa-miR-559, hsa-miR-5590-3p, hsa-miR-5590-5p, hsa-miR-5591-3p, hsa-miR-5591-5p, hsa-miR-561-3p, hsa-miR-561-5p, hsa-miR-562, hsa-miR-564, hsa-miR-567, hsa-miR-568, hsa-miR-5680, hsa-miR-5681a, hsa-miR-5681b, hsa-miR-5682, hsa-miR-5683, hsa-miR-5684, hsa-miR-5685,
hsa-miR-5688, hsa-miR-569, hsa-miR-5690, hsa-miR-5691, hsa-miR-5692a, hsa-miR-5692b, hsa-miR-5692c, hsa-miR-5693, hsa-miR-5694, hsa-miR-5695, hsa-miR-5696, hsa-miR-5697, hsa-miR-5698, hsa-miR-5699-3p, hsa-miR-570-3p, hsa-miR-570-5p, hsa-miR-5700, hsa-miR-5701, hsa-miR-5702, hsa-miR-5703, hsa-miR-5704, hsa-miR-5706, hsa-miR-571, hsa-miR-574-3p, hsa-miR-574-5p,
hsa-miR-575, hsa-miR-576-3p, hsa-miR-576-5p, hsa-miR-577, hsa-miR-578, hsa-miR-5787, hsa-miR-579-3p, hsa-miR-580-3p, hsa-miR-580-5p, hsa-miR-582-5p, hsa-miR-583, hsa-miR-584-5p, hsa-miR-585-5p, hsa-miR-587, hsa-miR-588, hsa-miR-589-3p, hsa-miR-589-5p, hsa-miR-590-3p, hsa-miR-590-5p, hsa-miR-591, hsa-miR-592, hsa-miR-593-3p, hsa-miR-593-5p, hsa-miR-595, hsa-miR-597-5p,
hsa-miR-599, hsa-miR-600, hsa-miR-603, hsa-miR-605-3p, hsa-miR-605-5p, hsa-miR-606, hsa-miR-6068, hsa-miR-607, hsa-miR-6071, hsa-miR-6073, hsa-miR-6074, hsa-miR-6076, hsa-miR-6077, hsa-miR-6078, hsa-miR-6079, hsa-miR-608, hsa-miR-6081, hsa-miR-6083, hsa-miR-6085, hsa-miR-6086, hsa-miR-6088, hsa-miR-6089, hsa-miR-609, hsa-miR-6090, hsa-miR-610,
hsa-miR-612, hsa-miR-6124, hsa-miR-6126, hsa-miR-6127, hsa-miR-6128, hsa-miR-6129, hsa-miR-613, hsa-miR-6130, hsa-miR-6131, hsa-miR-6132, hsa-miR-6133, hsa-miR-6134, hsa-miR-615-3p, hsa-miR-616-5p, hsa-miR-6165, hsa-miR-619-3p, hsa-miR-619-5p, hsa-miR-620, hsa-miR-621, hsa-miR-622, hsa-miR-623, hsa-miR-624-3p, hsa-miR-625-5p, hsa-miR-626, hsa-miR-627-3p,
hsa-miR-627-5p, hsa-miR-628-5p, hsa-miR-629-3p, hsa-miR-629-5p, hsa-miR-630, hsa-miR-633, hsa-miR-635, hsa-miR-636, hsa-miR-637, hsa-miR-640, hsa-miR-641, hsa-miR-642a-3p, hsa-miR-642a-5p, hsa-miR-642b-3p, hsa-miR-642b-5p, hsa-miR-643, hsa-miR-646, hsa-miR-647, hsa-miR-6499-3p, hsa-miR-650, hsa-miR-6500-3p, hsa-miR-6501-5p, hsa-miR-6502-3p, hsa-miR-6503-5p, hsa-miR-6504-3p,
hsa-miR-6505-5p, hsa-miR-6506-5p, hsa-miR-6507-3p, hsa-miR-6507-5p, hsa-miR-6508-5p, hsa-miR-6509-3p, hsa-miR-651-3p, hsa-miR-651-5p, hsa-miR-6510-5p, hsa-miR-6511a-3p, hsa-miR-6511a-5p, hsa-miR-6511b-3p, hsa-miR-6511b-5p, hsa-miR-6512-3p, hsa-miR-6512-5p, hsa-miR-6513-3p, hsa-miR-6513-5p, hsa-miR-6514-3p, hsa-miR-6514-5p, hsa-miR-6515-3p, hsa-miR-6515-5p, hsa-miR-6516-3p, hsa-miR-6516-5p, hsa-miR-652-3p, hsa-miR-653-5p,
hsa-miR-654-3p, hsa-miR-654-5p, hsa-miR-655-3p, hsa-miR-655-5p, hsa-miR-656-3p, hsa-miR-656-5p, hsa-miR-657, hsa-miR-658, hsa-miR-660-3p, hsa-miR-660-5p, hsa-miR-661, hsa-miR-663a, hsa-miR-664a-5p, hsa-miR-664b-3p, hsa-miR-665, hsa-miR-670-3p, hsa-miR-670-5p, hsa-miR-671-5p, hsa-miR-6715a-3p, hsa-miR-6715b-3p, hsa-miR-6715b-5p, hsa-miR-6716-5p, hsa-miR-6718-5p, hsa-miR-6719-3p, hsa-miR-6720-5p,
hsa-miR-6721-5p, hsa-miR-6722-3p, hsa-miR-6726-5p, hsa-miR-6727-3p, hsa-miR-6728-3p, hsa-miR-6729-3p, hsa-miR-6729-5p, hsa-miR-6730-3p, hsa-miR-6730-5p, hsa-miR-6731-3p, hsa-miR-6731-5p, hsa-miR-6733-3p, hsa-miR-6733-5p, hsa-miR-6734-3p, hsa-miR-6734-5p, hsa-miR-6735-3p, hsa-miR-6736-3p, hsa-miR-6736-5p, hsa-miR-6737-5p, hsa-miR-6738-5p, hsa-miR-6739-5p, hsa-miR-6740-3p, hsa-miR-6740-5p, hsa-miR-6741-3p, hsa-miR-6741-5p,
hsa-miR-6742-3p, hsa-miR-6742-5p, hsa-miR-6743-5p, hsa-miR-6744-3p, hsa-miR-6744-5p, hsa-miR-6745, hsa-miR-6746-5p, hsa-miR-6747-3p, hsa-miR-6747-5p, hsa-miR-6749-3p, hsa-miR-6750-3p, hsa-miR-6750-5p, hsa-miR-6751-3p, hsa-miR-6752-3p, hsa-miR-6752-5p, hsa-miR-6753-3p, hsa-miR-6753-5p, hsa-miR-6754-3p, hsa-miR-6754-5p, hsa-miR-6755-5p, hsa-miR-6756-3p, hsa-miR-6756-5p, hsa-miR-6757-3p, hsa-miR-6758-3p, hsa-miR-6758-5p,
hsa-miR-676-3p, hsa-miR-676-5p, hsa-miR-6760-5p, hsa-miR-6761-5p, hsa-miR-6762-3p, hsa-miR-6762-5p, hsa-miR-6764-5p, hsa-miR-6765-3p, hsa-miR-6765-5p, hsa-miR-6766-5p, hsa-miR-6767-3p, hsa-miR-6768-3p, hsa-miR-6769a-3p, hsa-miR-6769a-5p, hsa-miR-6769b-3p, hsa-miR-6769b-5p, hsa-miR-6770-5p, hsa-miR-6771-3p, hsa-miR-6771-5p, hsa-miR-6772-3p, hsa-miR-6772-5p, hsa-miR-6774-3p, hsa-miR-6774-5p, hsa-miR-6776-5p, hsa-miR-6777-3p,
hsa-miR-6777-5p, hsa-miR-6778-3p, hsa-miR-6778-5p, hsa-miR-6779-3p, hsa-miR-6779-5p, hsa-miR-6780a-3p, hsa-miR-6780a-5p, hsa-miR-6780b-5p, hsa-miR-6782-5p, hsa-miR-6783-3p, hsa-miR-6783-5p, hsa-miR-6784-3p, hsa-miR-6785-5p, hsa-miR-6787-3p, hsa-miR-6787-5p, hsa-miR-6788-5p, hsa-miR-6789-3p, hsa-miR-6789-5p, hsa-miR-6790-3p, hsa-miR-6790-5p, hsa-miR-6791-3p, hsa-miR-6791-5p, hsa-miR-6792-5p, hsa-miR-6793-3p, hsa-miR-6794-3p,
hsa-miR-6795-3p, hsa-miR-6795-5p, hsa-miR-6797-3p, hsa-miR-6797-5p, hsa-miR-6799-5p, hsa-miR-6800-3p, hsa-miR-6801-3p, hsa-miR-6801-5p, hsa-miR-6802-3p, hsa-miR-6803-3p, hsa-miR-6803-5p, hsa-miR-6805-3p, hsa-miR-6805-5p, hsa-miR-6806-5p, hsa-miR-6807-3p, hsa-miR-6807-5p, hsa-miR-6808-3p, hsa-miR-6808-5p, hsa-miR-6809-3p, hsa-miR-6809-5p, hsa-miR-6810-3p, hsa-miR-6811-3p, hsa-miR-6811-5p, hsa-miR-6812-5p, hsa-miR-6813-3p,
hsa-miR-6813-5p, hsa-miR-6815-3p, hsa-miR-6815-5p, hsa-miR-6816-5p, hsa-miR-6817-3p, hsa-miR-6818-3p, hsa-miR-6818-5p, hsa-miR-6819-3p, hsa-miR-6819-5p, hsa-miR-6820-3p, hsa-miR-6820-5p, hsa-miR-6821-3p, hsa-miR-6822-5p, hsa-miR-6823-5p, hsa-miR-6825-5p, hsa-miR-6826-3p, hsa-miR-6827-3p, hsa-miR-6827-5p, hsa-miR-6828-3p, hsa-miR-6828-5p, hsa-miR-6829-3p, hsa-miR-6830-5p, hsa-miR-6831-5p, hsa-miR-6832-3p, hsa-miR-6832-5p,
hsa-miR-6833-3p, hsa-miR-6833-5p, hsa-miR-6834-5p, hsa-miR-6835-3p, hsa-miR-6835-5p, hsa-miR-6836-3p, hsa-miR-6836-5p, hsa-miR-6837-3p, hsa-miR-6837-5p, hsa-miR-6838-5p, hsa-miR-6839-3p, hsa-miR-6839-5p, hsa-miR-6840-3p, hsa-miR-6841-5p, hsa-miR-6842-3p, hsa-miR-6842-5p, hsa-miR-6843-3p, hsa-miR-6845-3p, hsa-miR-6845-5p, hsa-miR-6847-3p, hsa-miR-6848-3p, hsa-miR-6849-3p, hsa-miR-6851-5p, hsa-miR-6852-5p, hsa-miR-6853-3p,
hsa-miR-6854-5p, hsa-miR-6855-3p, hsa-miR-6856-3p, hsa-miR-6856-5p, hsa-miR-6857-3p, hsa-miR-6857-5p, hsa-miR-6858-3p, hsa-miR-6858-5p, hsa-miR-6859-5p, hsa-miR-6860, hsa-miR-6861-5p, hsa-miR-6862-3p, hsa-miR-6862-5p, hsa-miR-6864-3p, hsa-miR-6864-5p, hsa-miR-6865-3p, hsa-miR-6865-5p, hsa-miR-6866-3p, hsa-miR-6867-3p, hsa-miR-6867-5p, hsa-miR-6868-3p, hsa-miR-6868-5p, hsa-miR-6869-5p, hsa-miR-6870-5p, hsa-miR-6871-3p,
hsa-miR-6871-5p, hsa-miR-6872-3p, hsa-miR-6873-3p, hsa-miR-6873-5p, hsa-miR-6874-3p, hsa-miR-6875-3p, hsa-miR-6875-5p, hsa-miR-6876-3p, hsa-miR-6876-5p, hsa-miR-6877-3p, hsa-miR-6878-3p, hsa-miR-6878-5p, hsa-miR-6879-3p, hsa-miR-6880-5p, hsa-miR-6881-3p, hsa-miR-6882-3p, hsa-miR-6882-5p, hsa-miR-6883-3p, hsa-miR-6883-5p, hsa-miR-6884-5p, hsa-miR-6885-3p, hsa-miR-6885-5p, hsa-miR-6886-5p, hsa-miR-6887-3p, hsa-miR-6887-5p,
hsa-miR-6888-5p, hsa-miR-6889-3p, hsa-miR-6889-5p, hsa-miR-6890-3p, hsa-miR-6890-5p, hsa-miR-6891-5p, hsa-miR-6892-3p, hsa-miR-6892-5p, hsa-miR-6893-3p, hsa-miR-6893-5p, hsa-miR-6894-5p, hsa-miR-6895-3p, hsa-miR-6895-5p, hsa-miR-7-1-3p, hsa-miR-7-2-3p, hsa-miR-7-5p, hsa-miR-708-3p, hsa-miR-708-5p, hsa-miR-7106-3p, hsa-miR-7106-5p, hsa-miR-7107-3p, hsa-miR-7107-5p, hsa-miR-7108-3p, hsa-miR-7109-3p, hsa-miR-7109-5p,
hsa-miR-711, hsa-miR-7110-3p, hsa-miR-7110-5p, hsa-miR-7111-3p, hsa-miR-7111-5p, hsa-miR-7112-5p, hsa-miR-7113-3p, hsa-miR-7114-3p, hsa-miR-7114-5p, hsa-miR-7151-3p, hsa-miR-7152-3p, hsa-miR-7152-5p, hsa-miR-7153-5p, hsa-miR-7154-3p, hsa-miR-7155-5p, hsa-miR-7156-3p, hsa-miR-7156-5p, hsa-miR-7157-5p, hsa-miR-7158-3p, hsa-miR-7159-5p, hsa-miR-7160-5p, hsa-miR-7161-5p, hsa-miR-7162-3p, hsa-miR-7162-5p, hsa-miR-744-3p,
hsa-miR-744-5p, hsa-miR-758-3p, hsa-miR-758-5p, hsa-miR-759, hsa-miR-760, hsa-miR-761, hsa-miR-762, hsa-miR-764, hsa-miR-765, hsa-miR-766-3p, hsa-miR-766-5p, hsa-miR-767-5p, hsa-miR-769-3p, hsa-miR-769-5p, hsa-miR-770-5p, hsa-miR-7702, hsa-miR-7703, hsa-miR-7705, hsa-miR-7843-3p, hsa-miR-7847-3p, hsa-miR-7848-3p, hsa-miR-7849-3p, hsa-miR-7850-5p, hsa-miR-7851-3p, hsa-miR-7853-5p,
hsa-miR-7855-5p, hsa-miR-7856-5p, hsa-miR-7973, hsa-miR-7977, hsa-miR-7978, hsa-miR-8052, hsa-miR-8054, hsa-miR-8055, hsa-miR-8056, hsa-miR-8057, hsa-miR-8059, hsa-miR-8062, hsa-miR-8063, hsa-miR-8064, hsa-miR-8065, hsa-miR-8066, hsa-miR-8067, hsa-miR-8068, hsa-miR-8069, hsa-miR-8071, hsa-miR-8073, hsa-miR-8075, hsa-miR-8076, hsa-miR-8077, hsa-miR-8079,
hsa-miR-8080, hsa-miR-8081, hsa-miR-8082, hsa-miR-8084, hsa-miR-8085, hsa-miR-8087, hsa-miR-8088, hsa-miR-8089, hsa-miR-8485, hsa-miR-873-3p, hsa-miR-873-5p, hsa-miR-874-3p, hsa-miR-875-3p, hsa-miR-876-3p, hsa-miR-877-3p, hsa-miR-877-5p, hsa-miR-885-3p, hsa-miR-885-5p, hsa-miR-887-3p, hsa-miR-887-5p, hsa-miR-888-5p, hsa-miR-889-3p, hsa-miR-891a-3p, hsa-miR-891a-5p, hsa-miR-891b,
hsa-miR-892a, hsa-miR-892b, hsa-miR-892c-5p, hsa-miR-9-3p, hsa-miR-9-5p, hsa-miR-920, hsa-miR-921, hsa-miR-922, hsa-miR-92a-1-5p, hsa-miR-92a-2-5p, hsa-miR-92a-3p, hsa-miR-92b-3p, hsa-miR-92b-5p, hsa-miR-93-3p, hsa-miR-93-5p, hsa-miR-933, hsa-miR-934, hsa-miR-935, hsa-miR-936, hsa-miR-937-5p, hsa-miR-939-3p, hsa-miR-940, hsa-miR-941, hsa-miR-942-5p, hsa-miR-943,
hsa-miR-944, hsa-miR-95-5p, hsa-miR-9500, hsa-miR-96-3p, hsa-miR-96-5p, hsa-miR-98-3p, hsa-miR-98-5p, hsa-miR-99a-5p, hsa-miR-99b-5p

microRNA set: apoptotic process (GO:0006915)
